RhoA signaling pathway
Rattus norvegicus, NCI-Nature Pathway Interaction Database, Enrichment Map gene sets

Note: members projected from human orthologs

Genes (41):
Pard6a, Pkn2, Pten, Slc9a1, Ppp1r12a, Myl2, Mapk8, F2rl2, Map2k3, Cfl1, Diaph1, Prkcz, Ezr, Limk2, Map2k6, Sh3gl2, Pip5k1c, Limk1, Fos, Pip5k1b, Map2k4, Tln1, Cit, Msn, Slc9a3,
Mapk12, Jun, Pld2, Scai, Rdx, Acta1, Atf2, Srf, Pld1, Ccn1, Itgb1, Rock2, Vcl, Cdkn1b, Rhoa, Pkn1
